Phenotype: abnormal aggression towards conspecific
Species: Mus musculus
Database: Mouse Genome Informatics, Mammalian Phenotype annotations of single-gene genotypes
Description: any anomaly in the level of domineering, assaultive posture and/or hostile physical action displayed toward another individual(s) of the same species
Identifier: MP:0021115
Parent terms: is a abnormal social/conspecific interaction behavior
Child terms with annotated genes: increased aggression towards mice (42); decreased aggression towards mice (40)

Genes whose perturbation gives this phenotype (1):
- Vmn2r53 (vomeronasal 2, receptor 53): Vmn2r53<em1Ktou>/Vmn2r53<em1Ktou> PMID:35654036

Further genes annotated to more specific terms (77):
hy1 Zic2 Nlgn4l vc Nos1 Drd2 Kdm5c nv Ophn1 Bdnf Bbs4 Htt Maoa Vmn2r65 Gng8 Npy4r Syn3 Gcnt4 Hdac4 Comt Cacna1b Oxtr Gprasp2 Myt1l Cacng8
Npy1r Esr1 Oxt Cyp19a1 Slitrk4 Lsamp Apba2 Camk2a Nlgn1 Fmr1 Ptger1 Syn1 Dlgap2 Arhgap32 Adora2a Syn2 Trpc2 Tph2 Chst1 Hnmt Lrrc7 Grn Zeb1 Tomt Fev
Clic5 Gtf2ird1 Htr1b Il6 Grin1 Gad2 Kirrel3 Chst3 Shank3 Cdh2 Crebbp Nr2e1 Gdi1 Arx Bbs1 Dyrk1a Mag Cnr1 Pten Pomc Mc5r Rgs4 Ciz1 Esr2 Gria1
En2 Crtc1
